# AKTIP

Organism: Homo sapiens
Source: Enrichr library BioPlex 2017
Set type: proteins that physically interact with the named protein or belong to its complex
Resource: http://bioplex.hms.harvard.edu/

Genes (10):
- FHIP1A (FHF complex subunit HOOK interacting protein 1A)
- FHIP1B (FHF complex subunit HOOK interacting protein 1B)
- HOOK1 (hook microtubule tethering protein 1)
- HOOK2 (hook microtubule tethering protein 2)
- HOOK3 (hook microtubule tethering protein 3)
- NAB1 (NGFI-A binding protein 1)
- TNFSF13B (TNF superfamily member 13b)
- TRIM32 (tripartite motif containing 32)
- TRIM35 (tripartite motif containing 35)
- TSC1 (TSC complex subunit 1)
